Organism: Gallus gallus
Source: Gene Ontology annotations
Aspect: molecular function
Evidence codes: IBA biological aspect of ancestor; IEA electronic annotation; ISA sequence alignment

Genes annotated directly (4):
- MYD88 (MYD88 innate immune signal transduction adaptor): enables, IBA
- CD36 (CD36 molecule): enables, IEA
- TOLLIP (toll interacting protein): enables, IEA; ISA PMID:12814703
- UNC93B1 (unc-93 homolog B1, TLR signaling regulator): enables, IEA; IBA

Further genes annotated to more specific terms (4):
LY96, TIRAP, TLR16, TLR17

GO term: Toll-like receptor binding
Binding to a Toll-like protein, a pattern recognition receptor that binds pattern motifs from a variety of microbial sources to initiate an innate immune response.
Identifier: GO:0035325
Synonyms: TLR binding
Parent terms: is a signaling receptor binding
Child terms with annotated genes: Toll-like receptor 4 binding (2); Toll-like receptor 2 binding (3)
